# PMC7299312-pgen.1008601.s013.xlsx-NUP UP All treatments-Unnamed 2

Organism: Homo sapiens
Source: Enrichr library Rummagene signatures
Set type: gene sets mined from supplementary tables of open-access papers
Resource: https://rummagene.com/

Labelled up (31):
- CD34 (CD34 molecule)
- GPAT4 (glycerol-3-phosphate acyltransferase 4)
- ARL4C (ARF like GTPase 4C)
- CPZ (carboxypeptidase Z)
- OSBPL3 (oxysterol binding protein like 3)
- FGF10 (fibroblast growth factor 10)
- ASCC3 (activating signal cointegrator 1 complex subunit 3)
- EPHA5 (EPH receptor A5)
- SLC18A2 (solute carrier family 18 member A2)
- RHOF (ras homolog family member F, filopodia associated)
- POLR1F (RNA polymerase I subunit F)
- TMEM255B (transmembrane protein 255B)
- TACC1 (transforming acidic coiled-coil containing protein 1)
- ACER3 (alkaline ceramidase 3)
- GFRA2 (GDNF family receptor alpha 2)
- SLC7A11 (solute carrier family 7 member 11)
- PTCH1 (patched 1)
- AFF3 (ALF transcription elongation factor 3)
- MRGPRF (MAS related GPR family member F)
- CDH4 (cadherin 4)
- PCSK5 (proprotein convertase subtilisin/kexin type 5)
- AR (androgen receptor)
- RSPO1 (R-spondin 1)
- BMERB1 (bMERB domain containing 1)
- DIAPH3 (diaphanous related formin 3)
- SNCAIP (synuclein alpha interacting protein)
- SPON1 (spondin 1)
- PAPSS2 (3'-phosphoadenosine 5'-phosphosulfate synthase 2)
- CCBE1 (collagen and calcium binding EGF domains 1)
- MAN1C1 (mannosidase alpha class 1C member 1)
- LOXL4 (lysyl oxidase like 4)

Study: PMC7299312
